Organism: Caenorhabditis elegans
Source: TFLink, small- and large-scale evidence

Targets (457):
mrps-28 myrf-2 mab-7 gpx-5 csq-1 znf-207 mnm-2 unc-58 bet-2 syx-2 atad-3 sdc-1 mans-3 kin-29 pgp-14 tmem-218 tbc-11 selt-1.1 rhgf-1 let-2 nfx-1 chst-1 dnj-28 ivns-1 mlc-1
cab-1 trap-2 larp-1 sdn-1 wrt-6 sucl-1 dhhc-10 idh-2 ddr-2 ergi-3 rpl-32 acl-5 sec-16A.2 aak-2 sto-4 his-48 lgc-47 ptrn-1 odc-1 ced-8 unc-7 ref-2 his-3 supr-1 pccb-1
prmn-1 lin-42 sre-23 gob-1 sel-7 akt-2 twk-17 sto-1 ceh-38 srv-7 epg-7 lron-3 hum-4 his-1 syd-2 aat-3 mlt-9 slc-17.1 asp-4 apm-3 pat-9 gcc-1 sav-1 ags-3 lipl-5
lnp-1 atf-6 sdc-2 nhr-32 lpr-3 ceh-39 hst-6 inx-2 zip-2 mek-1 ubxn-3 nas-39 hrg-1 paf-2 lin-59 gfi-3 tag-278 pdi-6 npp-8 eat-16 ceh-90 pfn-2 rme-1 taf-11.1 pck-1
pek-1 npp-6 sre-1 kin-20 adm-4 pvf-1 nas-10 peb-1 sdha-1 phf-34 ent-2 dnj-14 clec-53 fkh-2 ain-1 pgp-6 obr-3 tsp-21 rgs-2 gcy-36 hsp-60 ife-4 twf-2 tbb-4 pdi-2
tre-1 unc-112 sem-5 cnnm-2 sul-1 lbp-1 gap-2 nhr-91 piki-1 lido-4 glit-1 lin-15B ftn-2 tth-1 gst-27 unc-115 gly-12 dnj-7 plrg-1 tag-340 vha-1 scc-2 jmjd-3.3 ins-39 sym-4
alg-5 suca-1 mrp-5 set-4 ifet-1 grk-1 ceh-30 gpn-1 dhs-8 sma-5 rbc-1 ima-1 cdk-9 coh-1 dip-2 cpf-2 mbk-2 mif-4 hpk-1 dhhc-1 sto-5 pix-1 klc-1 cyn-8 atg-16.1
mksr-1 tnt-2 hmp-1 tsp-17 igcm-4 vwa-8 hst-3.2 mig-32 clec-266 ucr-2.1 snx-17 meg-4 acs-22 dhhc-9 zipt-7.2 dhs-25 aco-1 eor-2 nhr-255 pbs-4 mrck-1 mig-15 swsn-3 spcs-3 puf-9
cdf-1 mct-4 fbxb-58 nrde-3 fbxa-141 let-70 mct-6 utx-1 sax-1 bra-1 ift-81 cgef-1 yap-1 his-2 his-24 mup-2 tasp-1 vha-8 ztf-13 inx-3 mig-2 ttr-6 vha-12 adm-2 pqn-39
bcat-1 rab-6.2 skr-20 pcdr-1 taf-7.1 nlp-14 dvc-1 dyf-11 spe-48 ncs-4 din-1 tap-1 nhr-40 dad-1 col-185 ceh-89 crn-4 inx-1 algn-5 cox-5B pigx-1 mbk-1 smp-1 hxk-2 rsd-3
rpl-35 lsd-1 acl-1 rei-2 sur-7 ttc-4 hlb-1 inx nhr-35 flp-32 rga-8 gmeb-1 hyl-2 cysl-1 spd-5 snx-1 cdc-48.1 drr-2 sma-9 rgs-9 fld-1 ptr-24 ipla-2 rnf-121 uba-5
iff-2 tag-52 spp-22 sor-3 dhhc-14 zfp-3 ceh-40 crb-1 cdh-9 atx-2 mtm-5 dyc-1 nspc-17 set-30 cebp-1 lin-66 fbxb-85 itx-1 acs-17 gcy-33 rbg-1 aqp-9 plp-2 apa-2 malt-1
calu-1 hmg-1.1 rme-6 egl-13 nhr-48 cdk-4 vit-1 gly-13 rsf-1 rps-28 lpr-4 vang-1 unc-84 nra-3 spc-1 lev-9 nlf-1 cpx-2 tmbi-4 mrp-3 pab-2 snrp-40.1 stau-1 let-4 set-16
tsp-16 sym-3 abu-12 tos-1 igcm-3 act-4 cgh-1 unc-85 ncam-1 memb-1 hsp-3 sym-1 egl-30 jkk-1 dpy-22 nfya-1 emre-1 mom-1 nrde-2 lin-14 lgl-1 cbp-1 rps-3A serp-1.1 attf-5
mtcu-2 ccdc-47 eat-17 cdc-14 rrc-1 eef-1A.1 acr-12 cka-2 hil-3 rgs-7 rpl-15 dnj-29 tag-294 col-110 git-1 lsy-2 ppk-3 pifk-1B alfa-1 daf-12 mob-2 gmeb-2 hot-2 ire-1 spp-13
lmp-1 cnnm-3 wip-1 cdk-11.2 hmg-1.2 tag-275 nnt-1 mam-6 ipla-6 nucb-1 rpl-11.2 ears-2 chtl-1 lpr-6 rskn-2 ptr-4 lam-2 mrp-2 npp-18 rgs-6 mec-6 rund-1 rme-4 pag-3 scd-1
rig-3 dlg-1 sid-5 nhr-25 metl-9 daf-3 dpy-23 nspc-20 ugt-57 spr-3 spat-3 abl-1 ncr-1 mdl-1 acl-12 atf-4 immt-1 oga-1 skr-21 sel-12 W01C8.5 aps-2 vps-45 gpb-2 arf-6
gln-1 nhl-2 asb-2 coel-1 ints-4 lst-2 hex-3 nhx-5 sru-48 sox-2 rpl-3 sec-15 gcy-31 mboa-7 ile-2 blos-8 ttyh-1 plpp-1.3 ser-2 cest-16 alg-1 sec-22 tag-123 dhs-27 sms-2
cal-5 ftt-2 lact-7 nhr-239 sqv-3 snf-7 ajm-1

Transcription factor: dpy-28 (Condensin complex subunit 1)
